negative regulation of myeloid cell apoptotic process
Gallus gallus, Gene Ontology annotations

Any process that stops, prevents, or reduces the frequency, rate, or extent of a myeloid cell apoptotic process.

Identifier: GO:0033033
Synonyms: down regulation of myeloid cell apoptosis; down-regulation of myeloid cell apoptosis; downregulation of myeloid cell apoptosis
Parent terms: is a regulation of myeloid cell apoptotic process; is a negative regulation of apoptotic process
Regulates: negatively regulates myeloid cell apoptotic process
Aspect: biological process
Evidence codes: IEA electronic annotation

Genes annotated directly (2):
- MIF (macrophage migration inhibitory factor): involved in, IEA
- MAEA (macrophage erythroblast attacher, E3 ubiquitin ligase): involved in, IEA
